# primary ciliary dyskinesia 18

Organism: Xenopus tropicalis
Source: Alliance of Genome Resources disease annotations
Evidence codes: IEA electronic annotation

A primary ciliary dyskinesia that is characterized by autosomal recessive inheritance with outer and inner dynein arm defect, early infantile onset of recurrent sinopulmonary infections, male infertility, and variable occurence of situs inversus and has material basis in homozygous mutation in the HEATR2 gene on chromosome 7p22.

Associated genes (1):
- dnaaf5 (dynein, axonemal, assembly factor 5): implicated via orthology, IEA based on DNAAF5 (Hsa), Dnaaf5 (Dme), Dnaaf5 (Mmu)

Identifier: DOID:0110604
Synonyms: CILD18; DNAAF5-RELATED CONDITION; primary ciliary dyskinesia 18 with or without situs inversus
Parent terms: is a primary ciliary dyskinesia
